Organism: Drosophila melanogaster
Source: FlyEnrichr library GO Biological Process GeneRIF Predicted zscore
Set type: genes predicted for the term from their co-expression with genes already linked to it

Genes (81):
18w, Acn, Act5C, AGO1, B-H1, babo, bowl, br, Cad96Ca, Cad99C, ci, Cirl, CtBP, Dad, DCP2, DIP2, disp, Dll, dlp, drl, ds, ec, EcR, ed, emc,
enok, Eph, esn, ex, Fas3, fj, fng, fra, ft, fz2, Gli, grh, gukh, hbs, heph, ihog, Inx2, jing, Kdm2, kkv, klar, kug, mth, mthl5, N,
Nrx-IV, ogre, pk, PlexB, pod1, Psi, psq, Ptp10D, robo1, rols, sano, sas, Sema2b, Ser, shg, sinu, so, Sos, Src42A, stan, tara, tkv, Toll-7, Tollo, trn,
uif, vari, wg, wnd, Wnt5, XNP

Gene list: epidermis development (GO:0008544)
